# CD4+ NKT-like cells, Immune_plus

Organism: Homo sapiens
Source: ScType database
Tissue: Immune_plus

Expressed markers (22):
CD2 CD247 CD3D CD3E CD3G CD4 CD69 COX6A2 FCGR3B GZMA GZMB GZMM IL2RB ITGAM KIR2DL4 KLRB1 KLRD1 KLRK1 NCAM1 NCR1 NKG7 ZMAT4
